Organism: Caenorhabditis elegans
Source: Alliance of Genome Resources disease annotations
Further genes annotated only to more specific terms: 660
Evidence codes: IEA electronic annotation

Associated genes (22):
- apr-1 (Adenomatous polyposis coli protein;Adenomatous polyposis coli protein-related protein 1): implicated via orthology, IEA based on APC (Hsa)
- glp-1 (glp-1/Notch intracellular domain): implicated via orthology, IEA based on N (Dme)
- let-60 (Ras protein let-60): implicated via orthology, IEA based on Ras85D (Dme)
- ltah-1.1 (Aminopeptidase ltah-1.1): marker via orthology, IEA based on Lta4h (Rno)
- lin-12 (lin-12/Notch intracellular domain): implicated via orthology, IEA based on N (Dme)
- ctns-1 (Cystinosin homolog): implicated via orthology, IEA based on ERS1 (Sce)
- unc-27 (Troponin I 2): implicated via orthology, IEA based on wupA (Dme)
- nap-1 (Nucleosome assembly protein 1-like 1): marker via orthology, IEA based on NAP1L1 (Hsa)
- Y38H6C.8 (C-type lectin domain-containing protein): implicated via orthology, IEA based on REG1A (Hsa)
- gst-23 (Glutathione S-transferase): marker via orthology, IEA based on GSTM1 (Hsa)
- gst-10 (Glutathione S-transferase P 10;glutathione transferase): marker via orthology, IEA based on GSTM1 (Hsa)
- sphk-1 (Sphingosine kinase 1): marker via orthology, IEA based on Sphk1 (Rno)
- ltah-1.2 (Peptidase M1 leukotriene A4 hydrolase/aminopeptidase C-terminal domain-containing protein): marker via orthology, IEA based on Lta4h (Rno)
- tni-1 (Troponin I 1): implicated via orthology, IEA based on wupA (Dme)
- hsp-90 (Heat shock protein 90): implicated via orthology, IEA based on Hsp90aa1 (Rno)
- lgl-1 (Lethal giant larvae homologue 2 domain-containing protein): implicated via orthology, IEA based on l(2)gl (Dme)
- ensh-1 (Fibrinogen C-terminal domain-containing protein): marker via orthology, IEA based on Angpt2 (Rno)
- clec-86 (C-type lectin domain-containing protein): implicated via orthology, IEA based on REG1A (Hsa)
- tni-3 (Troponin I 3): implicated via orthology, IEA based on wupA (Dme)
- enol-1 (Enolase): marker via orthology, IEA based on ENO2 (Hsa)
- tni-4 (Troponin I 4): implicated via orthology, IEA based on wupA (Dme)
- agt-1 (Methylated-DNA--protein-cysteine methyltransferase): implicated via orthology, IEA based on MGMT (Hsa)

Disease: adenocarcinoma
A carcinoma that has material basis in abnormally proliferating cells, derives from epithelial cells, which originate in glandular tissue.
Identifier: DOID:299
Synonyms: adenocarcinomas; basal cell adenocarcinoma; basal cell adenocarcinomas; oxyphilic adenocarcinoma; oxyphilic adenocarcinomas
Parent terms: is a carcinoma
Child terms with annotated genes: colorectal adenocarcinoma (99); large intestine adenocarcinoma (57); breast lobular carcinoma (5); thyroid gland adenocarcinoma (44); pancreatic endocrine carcinoma (9); prostate adenocarcinoma (27); endometrial adenocarcinoma (16); acinar cell carcinoma (4); mucinous adenocarcinoma (4); cystadenocarcinoma (5); papillary adenocarcinoma (40); cutaneous Paget's disease (1); breast adenocarcinoma (12); signet ring cell adenocarcinoma (1); gallbladder adenocarcinoma (3); choriocarcinoma (5); cervical adenocarcinoma (1); ovary adenocarcinoma (2); gastric adenocarcinoma (38); lung adenocarcinoma (147); pancreatic adenocarcinoma (38); renal cell carcinoma (141); clear cell adenocarcinoma (1); adenosquamous carcinoma (2); bile duct adenocarcinoma (90); small intestine adenocarcinoma (3); esophagus adenocarcinoma (40); tubular adenocarcinoma (2); hepatocellular carcinoma (378); Ductal Carcinoma (153)
